Transcription factor: NKX6-1 (NK6 homeobox 1)
Species: Homo sapiens
Database: ChEA3 tissue library, brain
Content: genes co-expressed with the factor in samples of this tissue

Co-expressed genes (300):
CACNG4, NES, VSX2, PHOX2B, FADS2, AGRN, GPC2, CACNA1H, LHX4, TUBB3, CELSR2, MRC2, DPYSL5, COTL1, VANGL2, NTN1, TTYH3, CRB2, EFNA2, KIF26A, ONECUT2, LA16C-349E11.1, SLIT1, SOX14, TMEM132A,
LLGL1, CCDC187, LYPD1, P2RX3, DBN1, YBX1, PLPPR3, IGFBP2, DCHS1, TMEM132E, GNAI2, CHD4, TUBB2B, MARCKSL1, LHX3, PTPRS, SLC5A7, HTR3A, SEMA6C, MAGED4, SDK1, HOXB3, DDR1, FSCN1, CELSR3,
CRMP1, NOTCH1, CELSR1, BAG6, TRIM28, NOTCH3, FASN, EDNRB, GNB2, HNRNPUL1, DPYSL4, RP11-145O15.2, NTN3, PCBP4, CD99, GALNT2, MAGED1, LSS, SH3PXD2B, PRRC2A, UBA1, TMSB10, TACR1, PLXNA1, CFL1,
PCDHGB4, EFNB3, SNX18P25, PBX2, FIGNL2, AKT1, ZMIZ1, KDM6B, SDC3, KHSRP, MAGED4B, TBC1D16, MED15P8, SELENON, EEF2, CTD-3088G3.8, SHOX2, VIM, SCRIB, RP11-415I12.2, TRAF4, SMARCA4, RP11-483E23.12, RP11-536P16.11, SMOC2,
L1CAM, FGFBP3, ACTG1, NEFL, TBX20, MMP15, HOXD3, RP11-57A19.4, MAZ, GPR45, XKR7, CPXM1, NPTX2, GRIN2D, CRABP1, CHAT, NEO1, PLXNB2, CDH24, NKX6-3, NGFR, TSSK5P, ZFAND3, C1QL4, STRN4,
ONECUT3, SPON1, SEMA3C, DOT1L, GMIP, HNRNPK, TSPAN11, IGLON5, DACT2, MCCD1, SEPTIN9, CNTFR, VAT1, SH3BP4, PRRC2B, HOXA10, APC2, MCL1, ACLY, MAP6, FEV, LDB1, GANAB, NKX1-1, SULF2,
HCFC1, ILF3, RAI1, AC138035.3, SZRD1, PTTG1IP, DLG5, CTD-2105E13.6, MTA2, WDR86, CNOT12, SACK1A, AFDN, PRMT1, GREB1L, NLRP1, CYTH2, WDR6, MOXD1, MEIS3, SHC2, RERE, DPYSL3, CD276, SMARCB1,
MIDN, ABL1, EIF4A1, SLIT3, PPP1R18, GOLM1, MICAL1, TET3, ADAMTS15, DTHD1, RXFP3, IFITM2, FZD7, EIF4G2, PTMS, MLEC, CRACD, GTF2I, PKN1, NEFM, SCARF2, FAR2P4, CELF3, FOXA2, EPB41,
TBX2, TMSB4X, FZD1, AC255093.1, KIF26B, PCDHGB6, AL034550.1, SEC61A1, CD24, FBXL19, RCOR2, DCAF15, TENM3, PCDHA2, JPT1, SREBF2, DAG1, SRCAP, INA, MVD, KDELR1, CDHR5, IGF2R, SLC39A7, SALL1,
ATXN2L, ZNF618, MTCO1P40, PLXNA3, ZBTB12, WIZ, GOLGA2P7, XPR1, PTCH1, ITGA7, PGD, STAT3, CCAR2, ALPK2, EWSR1, GNG2, APH1A, TRAF3, PAK2, KDM1A, EBF3, CDK16, TRRAP, TTYH1, GPSM1,
NONO, POTEF, EPHB2, CACNG7, RGMB, PLTP, HNRNPL, AP2B1, C1QTNF8, RP11-427P5.3, RALY, CBARP, RP11-214N15.5, FAR2P1, RAVER1, CTNNA1, SF3A2, PBX3, EIF4G1, MACROH2A2, B4GALNT4, SLC34A3, SBK1, FOXA1, SRC,
FBLN5, ISL2, POLR2A, FLNA, UNC119B, OBSL1, ARVCF, PXDN, PLEKHG2, LMNB2, CSDE1, FOXJ1, RP11-261B23.1, RND2, RXRG, NXPH4, CANX, IGFBP5, SMPD3, TUBB, ADAMTS7, FAM171A2, GLYCTK, IGFBPL1, U2AF2
